PMC5495571-elife-25217-fig2-data2.xlsx-Down-gene
Homo sapiens, Enrichr library Rummagene signatures

Study: PMC5495571
Set type: gene sets mined from supplementary tables of open-access papers
Resource: https://rummagene.com/

Labelled down (1531):
ERRFI1, CAVIN4, RHOB, ZNF280C, RPS3, CENPM, PDGFD, CBFB, ZBTB34, RCN1, KIAA1549, SYNGR1, PRR5, COL16A1, CENPW, GPR153, KHDRBS3, CUL2, FAM219A, EXOSC4, SMC2, SFT2D1, PTK7, HIPK2, NRN1,
SLAIN1, PPM1L, SLC16A7, CAV2, EPOR, DCHS1, SLC39A4, OAZ2, PRDM8, STARD3, TSKU, DGKH, KLHL23, VCAM1, CCT6A, ULBP3, SLC7A11, MRAP2, WRNIP1, MTMR12, CASP3, ZC3H12A, PLEKHO1, PCBD1, TMEM65,
HEBP1, BTBD1, DENND2B, ACSL1, LACC1, IKBKE, CDSN, FNDC3A, DDTL, MT-ND1, PCLAF, CGAS, FAM8A1, PLEKHG3, CTSL, GRK6, KIRREL1, RNF19A, LRIG1, CYB561, ZNF275, PCDH12, CCND1, RAB3B, GNB2,
H4C6, CACHD1, LAMA5, KLHL28, SHC1, RPS14, EIF2S3, ANKRD10, SHISA2, KRT15, DCN, MRPL50, VEGFB, CCP110, GATA3, ZNF217, GCNT2, PPFIA4, MT-ND2, GABBR1, OSTC, RPL10A, TMEM14B, ARHGAP25, EGLN3,
SPHK1, RFX7, PHF19, PCDH17, RPL30, TBXA2R, SVIP, P4HA1, ALPK3, MCUB, PCOLCE2, AGPAT5, KLHL15, SAMTOR, OPLAH, TIMP3, MND1, SELENBP1, CDKN1C, ACOX2, PFN1, CXCL2, ZNF518B, JHY, KIF22,
KRABD3, PLSCR4, HSF2, G6PD, H4C8, FBL, SERTAD2, FAM234B, MFGE8, SIRPA, RAC2, IPO5, DDIT4, SYT14, CDC14A, LHFPL2, CXCL3, GEM, ROBO3, BAMBI, TRPC1, FUOM, PHLDA1, FOSL2, LPCAT2,
SPTSSA, SERINC5, NYNRIN, FANCB, H1-4, GMFB, IQGAP3, SLC9A9, FAM91A1, SPRED2, CENPQ, LOXL2, RELB, GCLM, POC1B, PIK3CB, LITAF, IRF2BPL, PRR11, PTGIS, H4C3, NTM, MYLK, CCNY, AKR1B1,
RPS7, BPNT2, FUS, PTER, C3AR1, DNAH8, CDCP1, VAPB, ADA, SLC66A3, LRRC17, SMAD5, CXCL1, ABCA4, CLPP, SV2A, TNFSF15, LIPG, MIER2, IL27RA, VEGFA, SEC24A, SEMA4C, CSF2RB, IDS,
NFATC2, JAG2, PPP1R3C, NEK7, PPFIA3, STN1, FSTL3, CANX, SLC18B1, SLITRK4, RAB13, PRELID2, RTN4R, DARS1, SLC6A6, ADM, RNASE1, NMB, CERS2, SLC7A5, UNC5B, RPS3A, ATP2A2, CCL2, CDKN3,
SERTAD1, PRNP, H2BC13, PBK, H4C11, PLPP2, RPS10, DMD, SPPL2A, NIBAN1, ENAH, H4C14, FAH, HMGA1, PGM1, GLIPR2, GSTT2B, IPO8, UBE2F, MCM8, LMNB1, RPS6KA2, SALL2, VDAC1, CYP1A1,
SYT11, PRKAA2, RNASE10, NETO2, RPL18, SFRP1, DPY19L2, MAP3K5, AIF1L, WEE1, PRPS2, CLDN14, NDFIP2, UHMK1, GPD2, PREX2, SPOCD1, TOX2, IMPA2, SCG5, TSPAN5, TLCD3A, MOCOS, RAB28, BRMS1L,
TNFRSF10D, UBN2, N4BP3, TMEM14C, PNP, JCAD, TEAD3, TCIM, GLCE, DEPP1, ZNF469, PAQR7, H3C13, ENO2, TMED5, SULT1C4, ZSWIM6, PGRMC2, PIP4P2, PSD3, PTTG1, VPS37B, FKBP1C, MFSD2A, PFKFB4,
KCTD3, HTRA1, RPL7, NOTCH4, DIAPH3, MACIR, LONRF3, ZHX2, CD81, LAPTM5, SHC3, HIPK3, TMEM14EP, USB1, RRP1B, SCD, NAV1, RPP25, SNRNP200, RBMS1, SAMSN1, SEMA4B, IGFBP2, TMEM163, GRAMD1A,
TNFAIP8, DR1, PPP2R1B, H1-2, TP53INP1, TRIM16, PPTC7, MAML3, SAMD5, SLC2A9, ROBO1, PTTG2, NFKBIE, AXL, SLC12A8, UQCRH, EXOC3L1, API5, NEDD1, TTK, KDM3A, PSME4, HJURP, CEP55, NSUN5,
MYCN, CCNYL2, CDKN2C, WSB2, KIAA0040, LYSMD2, CCNA1, NIPA1, PIK3CG, AIFM2, HTRA3, UBQLN1, ANGPTL4, BNIP3, NUDT11, HINT3, GRPEL2, PPAT, MCM6, SLC12A7, PTPRR, PM20D2, TRNP1, CDK1, DENND1A,
PPARD, BTBD3, CD79B, OBSL1, CCNYL3, NUDT10, CLEC1A, CD44, RPL27, HOXA2, METRNL, RPL39L, RPL21, ST3GAL5, COL6A2, PITPNM1, NCKAP1, APMAP, STK10, EIF3L, DBI, TMEM14DP, BRI3BP, SORT1, SGCE,
CLDN1, TRIM8, EEF1B2, AQP5, MREG, CHSY1, PGAP1, RRM2B, BRCC3, PKDCC, CLIP4, ASGR1, RPL26, TLE3, BMP2, BDNF, EGLN1, VLDLR, LAMTOR3, ITGAV, POMP, INSYN2B, MET, SELENOM, STAB1,
PHTF2, MAP2K4, LXN, DKK3, MAN2A1, CCDC74B, SORD, SMO, MCAT, PLA2G4C, RPS23, MICB, KLHL29, TIAL1, ADAM28, NFKB2, N4BP2, IER5L, GPR180, NIF3L1, DPYSL3, LDHA, TRPV4, IGSF8, LGR4,
CXCL6, MEX3B, CD82, CCDC86, CXCL5, C1QTNF6, SPRY2, OCLN, DEGS1, CBLL1, EIF1, NUDT1, ABCC1, RASSF9, MRS2, PRKCD, SYPL1, PTPRN2, SPC24, FCRLB, PREPL, SIRAL2, FRS2, CHSY3, EP300,
CBS, CISD1, TRAF5, CHORDC1, DPY19L3, EGFL7, ASNS, TMEM106B, SLC37A1, SH2B3, MAP4K2, ALCAM, RO60, JAK3, PDGFRA, ZNF292, DDR1, ATP13A3, NUAK2, UQCRHL, AK4P3, SLC2A6, SLC35E2A, SREBF2, CD40,
KPNA2, FOXJ2, KIF23, STC2, TMEM233, CXADR, PLVAP, H4C1, IL17D, RPS27, ZBTB44, LIMK1, PGAM4, IL1RAP, MFSD6, ADD3, SMPD2, MMP2, ABHD4, FTH1, TNFRSF10A, IL16, LDLRAD4, ARPP19, B3GNT2,
SCAMP1, TTYH3, FKBP1A, RPLP2, ASH2L, AURKA, TMEM51, RAB17, RPS15, PABPC1, AMMECR1, MT-CYB, FSD1, TRIM16L, GRAMD1B, SLC35G2, PIK3IP1, ASB9, MAPK8IP1, HSD17B14, UBXN2B, TOP2A, MIF, TMEM47, PXN,
PDLIM1, GSTM3, NOVA2, MCC, CCNI, LYL1, IMPA1, H2AZ1, ZKSCAN8, H4C5, POU2F2, MDFI, CENPH, HK1, USP11, DICER1, MSX1, GPR143, ADGRL2, RCL1, ITPR1, RPL26L1, SEMA3C, BANP, NOL4L,
MTMR11, ATR, CHST10, DPY19L2P2, SMIM10L1, ECHDC1, CFAP418, POLQ, MARS2, ADAM23, RMND5A, TK1, MTRF1L, RPS8, ADSS1, GULP1, ABCB9, NEK3, H3C2, ST6GALNAC4, TPM1, SPDL1, POLR1F, GADD45G, TWF2,
GATAD2B, HPS3, HHEX, PABPC3, GALNT7, UBE2J1, PSTPIP2, ZMIZ1, SNTA1, GDF7, NUDT19, RAB33A, TBCEL, APOBEC3G, GTSE1, MYADM, MIEF1, VPS37D, NSUN5P2, H4C4, KDM1B, TXNRD2, PLPP4, ZFAND5, CCNG1,
DTNBP1, STX6, DEPDC1, SRRM3, EPB41L2, RNASEL, MANBAL, RPL7A, EIF4EBP1, LRRC49, PNMA8A, ATP13A2, ALDOC, IPMK, GCSH, CIT, PPIF, OLFML3, SGO2, CREB3L1, EIF3E, HEY1, INO80D, TMEM158, PPP1R15B,
CHST1, SOCS4, TP53INP2, ANKRD50, GEMIN8, HMCN1, PARK7, SLC25A43, FST, CSRP2, DLGAP4, FZD2, RPS24, OCIAD2, H4C9, MRC2, NECTIN1, CCDC134, OXA1L, ABAT, ARHGAP4, ULBP2, MOSPD1, POLI, VIT,
SERPINB9, B4GAT1, DYRK3, CCNYL1, CASD1, ARRDC3, MAP2K1, AMPD3, CENPF, PLPPR2, LDHB, MLF1, CXCR4, EEIG2, TUBB4B, PLK1, RGL2, PLOD2, SELE, CLMN, IARS1, NLRP12, PCDHGC3, MATN3, HCFC1,
SLC9A1, ARFGEF3, SNAP23, ASPM, RHPN2, PHLDB1, ARHGAP45, RELT, ARID3B, CROT, H3C15, ATXN10, DHCR7, ITGAX, HIF1A, GFPT2, EFNB3, ELOVL4, TWF1, OSMR, MZT2A, RAB38, APOBEC3B, EVC, DAAM1,
ZFAND4, UBASH3B, GOLIM4, ELMOD2, MAP2K6, SMIM3, IL7R, MAD2L1, MTFP1, WDFY1, H4C2, NFIL3, CD109, ZYX, PNRC1, TPMT, ETV4, MXI1, QSER1, CLEC11A, PPFIBP2, GPR137B, GALC, HMGN3, PPP3R1,
LTBP4, RPSA, DNAJB14, CKB, LRP11, RAB11FIP2, PGAM1, GAS2L3, BGN, GPR137C, CX3CL1, NEK2, RPS2, PSAT1, VIPR1, CKAP2, NRCAM, B3GAT3, THG1L, ATN1, POC1A, EIF4EBP2, AK4, ST6GALNAC6, MAP3K20,
PLAGL2, RLF, EBI3, ITPRIPL1, PHLPP2, NIT2, SLC22A17, ANO7, B3GNT5, PIAS3, PROCR, LIN7C, XPO4, H4C15, STON1, TMEM44, PTPN12, MATCAP2, NAXE, FAM162B, NDRG1, RGL1, ANKRD44, ABHD3, ATP2B1,
HAPSTR1, PKIA, GAPDH, PIM2, ASAH2, CERS6, RHEBL1, FBLN5, KRT80, MUC4, RRAGD, STON1-GTF2A1L, ZC3HAV1L, LBR, SMIM19, SHROOM3, SELENOO, MIDEAS, BCL2L11, PRC1, STIP1, AKAP12, MSMO1, RPLP0P6, LOX,
DUSP6, EGFR, SLC1A1, ELOVL5, MTUS1, H2BC18, MBOAT1, SLC36A4, CXXC5, PABIR2, PEX2, E2F3, ZNF618, DYRK2, DPY19L2P1, CDKL4, IFNGR1, GLO1, SLC25A3, SRC, TNFRSF4, CACNG7, RPL8, RPLP0, GJA4,
AASDHPPT, BACH1, TLCD5, ENTREP3, TNFRSF14, DLGAP5, MELK, SLC47A1, IFNAR1, CSRNP1, CBLL2, NF1, PDE6G, LIMA1, MAD2L1BP, SNRPB, ECM1, FERMT2, XKRX, SLCO4A1, RPL22, TGFB1I1, SLC16A1, MTMR6, CTSK,
SEMA7A, BHLHE40, POLR3G, SLC36A1, CDKN1B, TMEM168, LMTK1, PDGFA, DHRS13, VAT1L, SLC39A1, ERGIC2, FGF11, ISOC1, ARSJ, SLC25A5, RBBP9, SMS, TMEM64, YAP1, P3H4, BEX3, ACVR2B, GIPC3, GAB1,
CA12, SPR, UBE2C, RINL, SLC43A2, DEF6, TPI1, CD9, LAYN, MAFB, LONRF1, CIAO2A, YRDC, MRPL3, FAM162A, RAB20, FBXO39, RFLNB, NRROS, SLC43A3, SOX17, FEZ1, HSPB8, SYAP1, ARHGAP5,
BASP1, RPS9, CKAP2L, CAB39L, EPOP, NRIP1, NME4, RUNX1, TUSC3, ELOVL6, ZNF436, ITGA11, DIPK1B, NCAPH, BPGM, APOBEC3H, CCDC136, SCML2, SRPK1, H2AC12, NDUFS1, IRF6, ARHGAP32, MZT2B, EEF1G,
TRAM1, ADNP, HDDC2, SLC67A1, PLEKHG4, RPL13A, ZSWIM4, KIF11, DOCK10, IL1A, CYP27A1, ARRDC4, TPX2, SP6, CAP2, RPL23, SAMD14, RAB8B, YWHAQ, ANLN, TGFBI, PTPRJ, UTP25, USF3, RFX3,
NOTCH2, BLOC1S2, KCNMB4, LAPTM4B, PLXNA1, SH3RF2, TCEAL7, MTA3, H4C16, SMAD7, ARHGEF25, TWSG1, ENG, CD274, BARD1, TERF1, H4C12, SLC25A37, CDC20, RGS10, SPEG, NPFFR2, TGFBR3, SLC43A1, RASSF2,
U2AF2, NAP1L1, GATA6, PDE4C, MAP1A, TMSB15A, APOLD1, GTF2A1, ST8SIA4, SH3BP4, CPXM1, HMGA2, HES1, ANGPT2, YOD1, SMIM13, MIGA1, NR4A1, CREG2, BIRC3, CALHM6, ANKEF1, VBP1, SERPINB2, SLC35C1,
TROAP, ULBP1, TMC8, IL6ST, SLC7A7, TP53I11, TNFRSF10C, ARL14EP, RAB23, CEP126, SOWAHC, TENT5B, SULT1C3, PRELID3B, RTTN, GALE, SLC35E2B, GSR, DHH, DEPDC1B, FAM117B, TXNIP, TNIK, PDLIM3, PLEKHA1,
SETD1B, LZIC, ATP6V1A, INAFM2, MT-ND5, LIMCH1, MAPRE3, RPS16, WNT3, ERFE, DCUN1D1, RGS17, ZNF507, MIB1, COLEC12, SEMA3D, BZW2, H2AX, PPIL4, XXYLT1, STEAP3, SHCBP1, SLC47A2, CTSS, MYO5B,
EIF5A2, UBQLN2, FZD6, MMP16, CDCA2, MYO1B, DSEL, ZNF711, SLC12A2, TNRC6A, BCL2, DNAJB6, CCDC74A, RNF168, TBXAS1, TRAK2, CACNG8, RGS14, PLBD2, H2AC20, SC5D, CYP4V2, CCNA2, PURG, H4C13,
SLC39A10, NEK10, UXS1, RYBP, AP1S2, GIPC1, REEP3, SLC20A2, PYGO1, RHOBTB3, RHPN2P1, SYTL2, TGFBR2, SERPINA5, RNASEH2B, OTOGL, STC1, SLC6A8, PHLDA2, CYB5R2, ADAM9, H1-3, SH3BP1, TNFRSF10B, ELL2,
ZDBF2, CORO2B, H2AC21, SH3KBP1, ACTG1, EIF4E3, PAICS, LFNG, CKS1B, RNASE4, RNFT2, SKIC8, NUP153, SOX5, ATP11C, KIF18B, RPL37AP8, CAPN5, FAT4, VPS54, TMEM171, TLNRD1, FRMD3, RHBDD2, SHANK1,
SNX4, NLGN2, LYPLA1, EBF4, NINJ1, PLCD4, ESAM, GAN, TNPO1, SPAG4, CLDN11, ASF1B, H1-5, MAPK1IP1L, RAB32, ITGB8, TMX1, OBSCN, HCN2, SEMA3G, ENOX1, FAM110A, FGF5, LDLRAD3, SGPP1,
ARHGEF40, UBE2E3, CPOX, SLC25A36, NAT14, RPS6KA1, SORBS1, KDM4B, CNOT6, GMDS, RTN2, RMND1, CCN5, SACK1D, GNB4, CACNA2D4, RPS21, BICD1, RGP1, DTNA, PRUNE2, EIF2S3B, HES6, GCAT, ANK3,
SLC19A2, FAM20B, RPL3, PLA2G4A, CNOT4, FIGNL1, ZCCHC9, NREP, ALDOA, ABCE1, USP12, PPP2CB, SPAAR, PGRMC1, PIK3R3, SNCAIP, RGS5, SH2B2, NEK6, NCAPG2, RORA, WDR36, HINT1, ANKRD46, NLRC3,
SGO1, PTP4A1, GNG2, CHIC1, ZBTB37, ZNF136, ZC3H12C, EMILIN2, GGH, MBTPS2, SHMT2, ASRGL1, ITPA, LEMD2, GDF15, PTTG3P, ARHGAP11A, LIMS1, BLTP3B, TANK, RPL4, E2F5, TAOK1, ADGRA3, SLC45A4,
THBS2, SLFN5, AURKB, H2AC8, EGR1, CRTAP, TLR4, FBXO28, ADRA2A, F2R, PDK3, RPL13, SACS, KLHL6, PRXL2B, GUCY1A2, GPR37, GYPC, ID2, RPRD1A, STAT5A, ST6GALNAC2, JUNB, PDXK, ZDHHC1,
PFN2, H2AC4, WASF1, TNFAIP3, HDAC9, MOB1B, RPL14, BUB1, CPA3, ADGRB2, KIAA1958, RACGAP1, ADORA2B, ARL4C, RPL37A, PRKRA, RPS18, POLR2A, MRPS2, ASIC1, CD34, LYPD1, GJA5, CKS2, SMIM1,
ATP2C1, ADGRG6, PHGDH, PRMT3, SPRED1, ATIC, RAB31, ESM1, SLC16A3, LIFR, ISYNA1, SCYL2, SREK1IP1, COL25A1, ARHGEF16, LSM11, CCSER2, SH3RF3, CDCA7, ST3GAL4, ITPRID2, KLHL42, HSP90AA4P, DCPH1, GPX7,
ARID1A, WDR45, LEPROTL1, NSMF, UHRF1, ESPL1, SDC3, PIMREG, CD69, ITPKA, GSTT2, B4GALT5, RGS3, SUSD5, PGK1, RNASE6, YIPF1, CADM4, CMTM4, ITM2C, CIART, KIF21B, TMEM87B, CITED4, MAFF,
ARL5B, SLC2A1, IL1B, LRMDA, HNRNPD, SIX4, IL33, CHRNA1, CA13, H3C14, MME, SAPCD2, ENPP1, PPP1CC, RBM24, BIRC5, SMAP2, LIG4, BMPR2, SAMD8, ACVR1, GABRE, SLC44A5, HELB, FAM89A,
FASN, NRIP3, PRDX3, GBE1, WWTR1, ADAM32, GNAI1, NFIX, TAF1B, LARGE1, TSLIG3B, BTG3, MYBL2, SPOPL, CCNJ, KPNA3, HEY2, RDX, OXCT1, SULT1E1, NRGN, TRIM2, RPL27A, KBTBD2, FLT1,
APOBEC3D, WDR11, MSMP, TMEM71, CTSV, ZFP36L1, WNK1, SLC39A8, SLC35F2, KLF3, SHC2, KIF20A, SKA1, TPBG, DAZAP2, HLX, TRO, ORAI1, ITGA2, B4GALT6, KIF14, RACK1, PCSK5, NUSAP1, HMMR,
GSDME, MMD, LRRC58, HSP90AA1, RPS6, PIP4K2C, FBXO5, ENO1, KIF4B, REPS2, FNIP2, RPL17, TXN, H2BC5, SYNPO, ZBTB41, BUB1B, PRKACA, FAM3C, DOCK7, RPS20, PSMG3, MAPK13, UBA5, GSTM4,
TCEA1, POLR1E, MKI67, KLRG1, DDT, RPL35A, HMBS, ARC, HK2, PDGFC, PSRC1, RPL5, CCSAP, BNIP3L, HECTD3, NHERF1, CRKL, ANP32B, PRR5L, VWA5A, FOXN2, CNTNAP1, ETV5, FAM124B, CCNB1,
KLHL2, SELENOP, ATP7A, WHRN, CHD1L, PLS1, HPRT1, TMEM170B, ABCC4, PYCARD, SLC39A6, SNRNP27, RPL9, TMEM14A, ETV1, BRWD3, ADGRL4, MICA, GPI, RPSA2, GAREM2, SLC44A1, NDC80, FSCN1, TRDMT1,
ARSB, TMEM121, NTAQ1, LTB, RPS27A, SCARB1, SLC35D2, TRAF1, TPD52, FKBP2, DOCK11, ICOSLG, LPXN, STK39, ADAMTS3, LIMD2, PCBP2, RIPOR1, SH2D2A, PPM1H, MT-ND4, PUDP, MAPKAPK3, AQP1, APOBEC3F,
KIF4A, SPCS3, CLCN4, CAMK2N1, C2CD4A, STX16
